microRNA set: positive regulation of insulin secretion (GO:0032024)
Species: Mus musculus
Database: miEAA, GO Annotations indirect mature

microRNAs (111):
- mmu-let-7b-5p
- mmu-miR-10a-5p
- mmu-miR-10b-5p
- mmu-miR-1192
- mmu-miR-1195
- mmu-miR-1199-5p
- mmu-miR-122-5p
- mmu-miR-124-3p
- mmu-miR-129-1-3p
- mmu-miR-129-2-3p
- mmu-miR-129-5p
- mmu-miR-132-3p
- mmu-miR-136-5p
- mmu-miR-139-5p
- mmu-miR-143-3p
- mmu-miR-145a-5p
- mmu-miR-149-5p
- mmu-miR-153-3p
- mmu-miR-155-5p
- mmu-miR-15a-5p
- mmu-miR-17-5p
- mmu-miR-181a-5p
- mmu-miR-185-5p
- mmu-miR-1892
- mmu-miR-1896
- mmu-miR-1904
- mmu-miR-190a-5p
- mmu-miR-1929-5p
- mmu-miR-19b-3p
- mmu-miR-1a-3p
- mmu-miR-203-3p
- mmu-miR-206-3p
- mmu-miR-210-3p
- mmu-miR-221-3p
- mmu-miR-222-3p
- mmu-miR-223-3p
- mmu-miR-224-5p
- mmu-miR-24-3p
- mmu-miR-26a-5p
- mmu-miR-290a-5p
- mmu-miR-292a-5p
- mmu-miR-297a-5p
- mmu-miR-297b-5p
- mmu-miR-297c-5p
- mmu-miR-29b-1-5p
- mmu-miR-3064-5p
- mmu-miR-3078-5p
- mmu-miR-3082-5p
- mmu-miR-3085-3p
- mmu-miR-3087-3p
- mmu-miR-3089-5p
- mmu-miR-3098-3p
- mmu-miR-3099-3p
- mmu-miR-30a-5p
- mmu-miR-30b-5p
- mmu-miR-30c-5p
- mmu-miR-30d-5p
- mmu-miR-30e-5p
- mmu-miR-3100-5p
- mmu-miR-324-3p
- mmu-miR-337-3p
- mmu-miR-340-5p
- mmu-miR-344d-3p
- mmu-miR-344e-3p
- mmu-miR-3470b
- mmu-miR-3471
- mmu-miR-3473a
- mmu-miR-34b-5p
- mmu-miR-362-5p
- mmu-miR-375-3p
- mmu-miR-377-3p
- mmu-miR-384-5p
- mmu-miR-410-3p
- mmu-miR-425-5p
- mmu-miR-450b-3p
- mmu-miR-466d-5p
- mmu-miR-466f-3p
- mmu-miR-466h-5p
- mmu-miR-466i-5p
- mmu-miR-466j
- mmu-miR-466k
- mmu-miR-466l-5p
- mmu-miR-466m-5p
- mmu-miR-466n-5p
- mmu-miR-467f
- mmu-miR-484
- mmu-miR-495-3p
- mmu-miR-5125
- mmu-miR-5135
- mmu-miR-541-5p
- mmu-miR-544-3p
- mmu-miR-669f-3p
- mmu-miR-669m-5p
- mmu-miR-681
- mmu-miR-692
- mmu-miR-694
- mmu-miR-703
- mmu-miR-706
- mmu-miR-712-5p
- mmu-miR-741-3p
- mmu-miR-742-3p
- mmu-miR-758-3p
- mmu-miR-759
- mmu-miR-7a-1-3p
- mmu-miR-7a-2-3p
- mmu-miR-7a-5p
- mmu-miR-7b-5p
- mmu-miR-804
- mmu-miR-876-5p
- mmu-miR-882
- mmu-miR-9-5p
